Organism: Homo sapiens
Source: Enrichr library Jensen COMPARTMENTS
Set type: proteins located in a subcellular compartment
Resource: http://compartments.jensenlab.org/

Genes (190):
SCGB1D2, TNF, CETN3, SP3, AURKB, HFM1, HIKESHI, FTSJ1, PDPN, GOLGA7, PLAGL2, ACTR1A, MSMB, NEK9, HOXB7, EEF1A2, UBQLN1, PIGN, DYNLL1, TUBGCP5, CTU2, RXRG, PPARGC1B, NCOA2, EEF1B2,
SIDT1, CSF2, WEE1, CLIP1, MASTL, SNX4, RAD9A, FTSJ3, SFTA3, CALM1, TUBGCP6, MOB2, PYDC1, DDI1, CALM3, CCNB1IP1, ERC2, RAB40AL, STK40, FGF1, MIA, NCOA1, NUF2, AMT, SFTA2,
SPO11, MYO18A, FGF7, ESPL1, NIM1K, BCAS2, INSRR, SLC19A2, L1CAM, NEK6, NEK1, PPL, TMEM63C, FOXA2, CAMKMT, HBS1L, CDK1, PCNT, VTI1B, CD248, SNF8, WRAP73, NUP37, SFTPC, PPP1R7,
SFTPA2, NCOA3, ARHGEF16, LPCAT3, HOXB8, PTPA, DDX52, FOXM1, NEK7, KRIT1, CTSC, AQP5, SENP7, PCDHGB7, CXCL1, SFI1, FOLH1, TRMT1, ERBB4, SCGB1A1, DPYD, RAB3D, CALM2, MID2, RARS1,
AHCTF1, THUMPD1, MEI1, SELENOI, FGF10, ABCA3, CHFR, TGFB1, CNTRL, RAET1E, SPC24, IL1A, CDC5L, FMN1, PPP4R1, CDC34, UBQLN2, HOXA4, PSMD11, CDC20, DYNC1H1, PLK1, LPCAT1, NEK11, SFTPB,
ITGB1BP1, BUB3, DTYMK, FXYD1, FOXA1, SEC14L2, TAX1BP3, RICTOR, NKX2-1, CAB39, CAPN5, WNT7B, ECI1, MYRF, CETN1, SEPTIN7, ACTB, PSMA7, NUDC, TUBGCP4, LTA4H, NME1-NME2, MZT1, FOXJ1, SUGCT,
NDC1, DHX16, IDS, ATR, CNTLN, CTSH, FBXW7, SFTPD, TUBGCP2, RPL30, KIF17, ACE2, VEGFA, CACNA1F, CAMKK1, SFTPA1, TPK1, SEC63, CKAP5, HOXB5, BORA, CDC7, KRT86, PUS1, FGF18,
STK38, BUB1, MPPE1, CDC14A, TUBGCP3, EPC1, IL13, CCDC59, ALB, KDR, CENPS, KIF15, HOXB6, RNU105C, FOXF1

Gene list: Spindle pole body
